Organism: Rattus norvegicus
Source: Rat Genome Database disease ontology annotations
Evidence codes: ISO sequence orthology; ISS sequence or structural similarity

Genes annotated directly (1):
- Atxn7 (ataxin 7): ISO from OMIM; ISO from ClinVar PMID:25741868; ISS from MouseDO

Disease: spinocerebellar ataxia 7
An autosomal dominant cerebellar ataxia that is characterized by ataxia, progressive vision loss, and failure to thrive, has material basis in mutation in the ATXN7 gene.
Identifier: DOID:0050958
Synonyms: ADCA, type II; autosomal dominant cerebellar ataxia, type II; olivopontocerebellar atrophy 3; olivopontocerebellar atrophy III; OPCA3; OPCA III
Parent terms: is a autosomal dominant cerebellar ataxia; is a olivopontocerebellar atrophy
